microRNA set: Transport of the SLBP Dependant Mature mRNA
Species: Homo sapiens
Database: miEAA, miRPathDB Reactome mature

microRNAs (16):
- hsa-miR-4312
- hsa-miR-8067
- hsa-miR-6508-5p
- hsa-miR-30a-3p
- hsa-miR-635
- hsa-miR-376a-2-5p
- hsa-miR-652-3p
- hsa-miR-125b-5p
- hsa-miR-4475
- hsa-miR-15b-5p
- hsa-miR-193a-5p
- hsa-miR-34a-3p
- hsa-miR-3161
- hsa-miR-423-3p
- hsa-miR-31-3p
- hsa-miR-5007-5p
